Organism: Danio rerio
Source: Gene Ontology annotations
Aspect: biological process
Evidence codes: IBA biological aspect of ancestor

Genes annotated directly (1):
- rasgrp4 (RAS guanyl releasing protein 4): involved in, IBA

Further genes annotated to more specific terms (3):
illr3, cadm1a, il15l

GO term: positive regulation of natural killer cell mediated immunity
Any process that activates or increases the frequency, rate, or extent of natural killer cell mediated immunity.
Identifier: GO:0002717
Synonyms: positive regulation of NK cell mediated immunity; up regulation of natural killer cell mediated immunity; up-regulation of natural killer cell mediated immunity; upregulation of natural killer cell mediated immunity
Parent terms: is a positive regulation of lymphocyte mediated immunity; is a regulation of natural killer cell mediated immunity; is a positive regulation of innate immune response
Regulates: positively regulates natural killer cell mediated immunity
Child terms with annotated genes: positive regulation of natural killer cell mediated cytotoxicity (3)
